Organism: Homo sapiens
Source: Harmonizome dataset HMDB Metabolites of Enzymes
Set type: metabolite
Association: protein-metabolite associations by manual literature curation
Measurement: association by literature curation

Genes (34):
APOA1, APOA4, APOA5, APOB, APOC3, APOE, CD36, CEL, CES1, CETP, CPT1A, CPT1B, CPT2, DGAT1, DGAT2, LIPA, LIPC, LIPE, LIPF, LIPG, LPL, MGLL, MOGAT1, MOGAT2, MOGAT3,
MTTP, P4HB, PLB1, PNLIP, PNLIPRP1, PNLIPRP2, PNPLA3, PNPLA4, SLC27A1

Gene set: TG(18:1(11Z)/20:4(8Z,11Z,14Z,17Z)/18:3(6Z,9Z,12Z))
Link: http://www.hmdb.ca/metabolites/HMDB49604
